Gene list: PMC10330983-ab-22-0432-Supplementary-Table-9.pdf-209-SOX5 SOX5
Species: Homo sapiens
Database: Enrichr library Rummagene transcription factors
Study: PMC10330983
Set type: gene sets mined from supplementary tables of open-access papers
Resource: https://rummagene.com/

Genes (10):
- SPECC1L (sperm antigen with calponin homology and coiled-coil domains 1 like)
- SRC (SRC proto-oncogene, non-receptor tyrosine kinase)
- SRFBP1 (serum response factor binding protein 1)
- SOX6 (SRY-box transcription factor 6)
- SPAST (spastin)
- SREK1 (splicing regulatory glutamic acid and lysine rich protein 1)
- SSBP3 (single stranded DNA binding protein 3)
- SOX5 (SRY-box transcription factor 5)
- SPESP1 (sperm equatorial segment protein 1)
- SPIDR (scaffold protein involved in DNA repair)
